Organism: Homo sapiens
Source: miEAA, KEGG mature

microRNAs (367):
hsa-let-7b-5p, hsa-miR-103a-3p, hsa-miR-107, hsa-miR-10a-5p, hsa-miR-10b-3p, hsa-miR-10b-5p, hsa-miR-1178-3p, hsa-miR-1180-5p, hsa-miR-1199-5p, hsa-miR-1207-3p, hsa-miR-1207-5p, hsa-miR-1225-3p, hsa-miR-1228-3p, hsa-miR-1233-3p, hsa-miR-1236-3p, hsa-miR-124-3p, hsa-miR-1253, hsa-miR-125a-5p, hsa-miR-125b-5p, hsa-miR-1267, hsa-miR-1270, hsa-miR-1272, hsa-miR-128-3p, hsa-miR-1288-5p, hsa-miR-129-5p,
hsa-miR-1292-3p, hsa-miR-1293, hsa-miR-1296-3p, hsa-miR-1303, hsa-miR-1304-3p, hsa-miR-1305, hsa-miR-130a-3p, hsa-miR-130b-3p, hsa-miR-132-3p, hsa-miR-139-3p, hsa-miR-143-3p, hsa-miR-145-5p, hsa-miR-1468-3p, hsa-miR-146b-5p, hsa-miR-147a, hsa-miR-148a-3p, hsa-miR-148b-3p, hsa-miR-150-5p, hsa-miR-152-3p, hsa-miR-154-5p, hsa-miR-15a-5p, hsa-miR-181a-5p, hsa-miR-1827, hsa-miR-183-5p, hsa-miR-186-3p,
hsa-miR-186-5p, hsa-miR-18a-5p, hsa-miR-18b-5p, hsa-miR-1909-3p, hsa-miR-1910-3p, hsa-miR-1910-5p, hsa-miR-1915-3p, hsa-miR-192-3p, hsa-miR-194-3p, hsa-miR-196a-3p, hsa-miR-203a-3p, hsa-miR-2114-5p, hsa-miR-2115-3p, hsa-miR-2115-5p, hsa-miR-2116-3p, hsa-miR-216a-5p, hsa-miR-219b-3p, hsa-miR-221-5p, hsa-miR-223-5p, hsa-miR-24-3p, hsa-miR-2467-3p, hsa-miR-25-3p, hsa-miR-27a-3p, hsa-miR-27b-3p, hsa-miR-28-3p,
hsa-miR-29a-3p, hsa-miR-301a-3p, hsa-miR-301b-3p, hsa-miR-302a-3p, hsa-miR-302b-3p, hsa-miR-302c-3p, hsa-miR-302d-3p, hsa-miR-302e, hsa-miR-302f, hsa-miR-30a-3p, hsa-miR-30a-5p, hsa-miR-30d-3p, hsa-miR-30e-3p, hsa-miR-3120-3p, hsa-miR-3120-5p, hsa-miR-3125, hsa-miR-3128, hsa-miR-3131, hsa-miR-3157-3p, hsa-miR-3157-5p, hsa-miR-3160-5p, hsa-miR-3166, hsa-miR-3173-3p, hsa-miR-3180-5p, hsa-miR-3190-5p,
hsa-miR-32-5p, hsa-miR-326, hsa-miR-331-3p, hsa-miR-335-3p, hsa-miR-335-5p, hsa-miR-338-3p, hsa-miR-339-5p, hsa-miR-342-3p, hsa-miR-345-5p, hsa-miR-34a-5p, hsa-miR-34c-5p, hsa-miR-3606-3p, hsa-miR-3612, hsa-miR-3613-3p, hsa-miR-363-3p, hsa-miR-363-5p, hsa-miR-3652, hsa-miR-3664-3p, hsa-miR-3664-5p, hsa-miR-3666, hsa-miR-3667-3p, hsa-miR-367-3p, hsa-miR-367-5p, hsa-miR-3672, hsa-miR-3675-3p,
hsa-miR-3689d, hsa-miR-371a-5p, hsa-miR-371b-5p, hsa-miR-372-3p, hsa-miR-372-5p, hsa-miR-373-3p, hsa-miR-373-5p, hsa-miR-377-5p, hsa-miR-383-5p, hsa-miR-3912-5p, hsa-miR-3916, hsa-miR-3926, hsa-miR-3929, hsa-miR-4252, hsa-miR-4256, hsa-miR-4257, hsa-miR-4282, hsa-miR-4284, hsa-miR-4295, hsa-miR-4310, hsa-miR-4325, hsa-miR-4328, hsa-miR-4421, hsa-miR-4423-5p, hsa-miR-4428,
hsa-miR-4430, hsa-miR-4432, hsa-miR-4435, hsa-miR-4447, hsa-miR-4472, hsa-miR-4474-3p, hsa-miR-4476, hsa-miR-4478, hsa-miR-4483, hsa-miR-449a, hsa-miR-449b-5p, hsa-miR-449c-5p, hsa-miR-4514, hsa-miR-4519, hsa-miR-451b, hsa-miR-4522, hsa-miR-4524a-3p, hsa-miR-4537, hsa-miR-454-3p, hsa-miR-455-3p, hsa-miR-4639-3p, hsa-miR-4649-3p, hsa-miR-4659a-3p, hsa-miR-4659b-3p, hsa-miR-4661-5p,
hsa-miR-4662a-5p, hsa-miR-4663, hsa-miR-4683, hsa-miR-4684-5p, hsa-miR-4691-3p, hsa-miR-4692, hsa-miR-4695-5p, hsa-miR-4696, hsa-miR-4698, hsa-miR-4709-3p, hsa-miR-4711-5p, hsa-miR-4722-5p, hsa-miR-4726-3p, hsa-miR-4731-5p, hsa-miR-4735-3p, hsa-miR-4736, hsa-miR-4738-3p, hsa-miR-4750-3p, hsa-miR-4753-3p, hsa-miR-4755-3p, hsa-miR-4762-3p, hsa-miR-4763-3p, hsa-miR-4768-3p, hsa-miR-4768-5p, hsa-miR-4772-3p,
hsa-miR-4772-5p, hsa-miR-4793-3p, hsa-miR-4793-5p, hsa-miR-4797-5p, hsa-miR-485-5p, hsa-miR-488-3p, hsa-miR-488-5p, hsa-miR-5007-5p, hsa-miR-500a-3p, hsa-miR-5010-3p, hsa-miR-508-5p, hsa-miR-5089-5p, hsa-miR-512-3p, hsa-miR-512-5p, hsa-miR-513a-3p, hsa-miR-513a-5p, hsa-miR-513c-3p, hsa-miR-513c-5p, hsa-miR-514b-5p, hsa-miR-516a-3p, hsa-miR-516b-3p, hsa-miR-5186, hsa-miR-5195-3p, hsa-miR-5196-3p, hsa-miR-520a-3p,
hsa-miR-520b-3p, hsa-miR-520c-3p, hsa-miR-520d-3p, hsa-miR-520e-3p, hsa-miR-545-3p, hsa-miR-548ag, hsa-miR-548ai, hsa-miR-548au-3p, hsa-miR-548av-3p, hsa-miR-548ba, hsa-miR-548c-3p, hsa-miR-548m, hsa-miR-548p, hsa-miR-548s, hsa-miR-548v, hsa-miR-5588-3p, hsa-miR-5589-5p, hsa-miR-5680, hsa-miR-5683, hsa-miR-5690, hsa-miR-5691, hsa-miR-5692a, hsa-miR-5699-3p, hsa-miR-570-5p, hsa-miR-574-5p,
hsa-miR-580-3p, hsa-miR-593-3p, hsa-miR-607, hsa-miR-6072, hsa-miR-6086, hsa-miR-611, hsa-miR-6134, hsa-miR-616-5p, hsa-miR-619-5p, hsa-miR-620, hsa-miR-622, hsa-miR-627-3p, hsa-miR-642a-5p, hsa-miR-6499-3p, hsa-miR-650, hsa-miR-6501-3p, hsa-miR-6501-5p, hsa-miR-6506-5p, hsa-miR-6507-5p, hsa-miR-6508-5p, hsa-miR-6509-5p, hsa-miR-651-5p, hsa-miR-6510-3p, hsa-miR-6511a-5p, hsa-miR-6512-3p,
hsa-miR-6515-3p, hsa-miR-6516-5p, hsa-miR-665, hsa-miR-6720-5p, hsa-miR-6721-5p, hsa-miR-6722-3p, hsa-miR-6728-3p, hsa-miR-6732-3p, hsa-miR-6734-3p, hsa-miR-6736-3p, hsa-miR-6742-3p, hsa-miR-6745, hsa-miR-6746-5p, hsa-miR-6749-5p, hsa-miR-6751-3p, hsa-miR-6751-5p, hsa-miR-6752-5p, hsa-miR-6756-5p, hsa-miR-6764-5p, hsa-miR-6766-5p, hsa-miR-6770-5p, hsa-miR-6771-5p, hsa-miR-6776-5p, hsa-miR-6780a-3p, hsa-miR-6780b-3p,
hsa-miR-6783-5p, hsa-miR-6787-3p, hsa-miR-6794-3p, hsa-miR-6800-3p, hsa-miR-6803-5p, hsa-miR-6804-3p, hsa-miR-6805-3p, hsa-miR-6807-5p, hsa-miR-6808-5p, hsa-miR-6809-3p, hsa-miR-6818-3p, hsa-miR-6818-5p, hsa-miR-6823-3p, hsa-miR-6832-3p, hsa-miR-6833-3p, hsa-miR-6835-5p, hsa-miR-6840-3p, hsa-miR-6842-5p, hsa-miR-6844, hsa-miR-6847-5p, hsa-miR-6849-3p, hsa-miR-6851-5p, hsa-miR-6859-5p, hsa-miR-6864-3p, hsa-miR-6867-5p,
hsa-miR-6870-3p, hsa-miR-6876-5p, hsa-miR-6880-5p, hsa-miR-6881-3p, hsa-miR-6884-5p, hsa-miR-6885-3p, hsa-miR-6886-3p, hsa-miR-6888-3p, hsa-miR-6889-3p, hsa-miR-6890-3p, hsa-miR-6891-3p, hsa-miR-6891-5p, hsa-miR-6893-5p, hsa-miR-6895-3p, hsa-miR-7110-5p, hsa-miR-7111-3p, hsa-miR-7112-5p, hsa-miR-7114-3p, hsa-miR-7157-5p, hsa-miR-7160-5p, hsa-miR-7162-5p, hsa-miR-744-3p, hsa-miR-766-3p, hsa-miR-766-5p, hsa-miR-767-5p,
hsa-miR-7703, hsa-miR-7977, hsa-miR-8055, hsa-miR-8063, hsa-miR-8067, hsa-miR-8073, hsa-miR-8083, hsa-miR-873-3p, hsa-miR-873-5p, hsa-miR-874-3p, hsa-miR-877-3p, hsa-miR-922, hsa-miR-92a-3p, hsa-miR-92b-3p, hsa-miR-938, hsa-miR-940, hsa-miR-99b-5p

microRNA set: Linoleic acid metabolism
